Organism: Candida albicans SC5314
Source: Gene Ontology annotations
Aspect: molecular function
Evidence codes: IBA biological aspect of ancestor

Genes annotated directly (1):
- CAALFM_C404810CA: enables, IBA

GO term: tRNA (guanine(46)-N7)-methyltransferase activity
Catalysis of the reaction: guanosine46 in tRNA + S-adenosyl-L-methionine = N7-methylguanosine46 in tRNA + S-adenosyl-L-homocysteine.
Identifier: GO:0008176
Synonyms: tRNA (guanine(46)-N7-)-methyltransferase activity; tRNA (guanosine(46)-N(7))-methyltransferase activity; tRNA (guanosine(46)-N7)-methyltransferase activity; tRNA (guanosine(46)-N7-)-methyltransferase activity
Parent terms: is a tRNA (guanine) methyltransferase activity
